# oleate transmembrane transporter activity

Organism: Gallus gallus
Source: Gene Ontology annotations
Aspect: molecular function
Evidence codes: IEA electronic annotation

Enables the transfer of oleate from one side of a membrane to the other.

Genes annotated directly (2):
- CD36 (CD36 molecule): enables, IEA
- MFSD2A (major facilitator superfamily domain containing 2A): enables, IEA

Identifier: GO:1901480
Parent terms: is a long-chain fatty acid transmembrane transporter activity
